# TLX3 (T cell leukemia homeobox 3)

Organism: Homo sapiens
Source: ChEA3, Enrichr query co-occurrence library
Content: the 300 genes that most often appear with the factor in gene lists submitted for enrichment analysis

Co-occurring genes (292):
SLC6A2, LMX1B, UNCX, EN1, POU4F1, PAX6, CACNA1A, LHX2, PAX3, ZIC1, CDK5R2, PITX2, GBX2, BARHL2, LHX1, SIX2, FOXD3, DMRTA2, EN2, GATA3, TINAGL1, TFAP2A, ISL2, SHOX2, NRN1,
MSX2, ONECUT2, POU4F2, ISL1, POU3F3, PHOX2B, NEUROG2, ZIC2, INSM1, OTP, PAX7, POU3F2, LHX5, MNX1, ONECUT1, LBX1, NR2F2, LHX9, EVX1, EBF1, FOXE1, FOXG1, TLX2, PITX1, NEUROD1,
PAX2, AURKB, GSC, BARX1, FOXC1, TBX15, MEIS1, TLX1, FOXA1, IRX4, HOXD8, EOMES, NR2E1, MSX1, PRDM13, EBF3, LMX1A, OLIG2, PAX9, HOXC4, SOX1, OSER1, SIX1, MAFB, DLX1,
HOXD11, GATA2, HOXD10, MECOM, HMX1, TBX2, SOX9, TFAP2B, ALX4, BCL11B, DLX2, FOXC2, ADCYAP1, NEFH, IRX1, TBX3, HOXD9, SOX2, GSX1, IRX3, IRX2, CHD6, TWIST1, EBF2, SIM2,
HOXD13, OTX2, PRPH, HMX3, FOXD1, CRMP1, CXCR4, OLIG3, OTX1, VAX1, BCL11A, NR4A2, ANK1, PTP4A3, GFI1, CASZ1, FOXB1, EGR1, HHAT, TFAP2C, NR5A1, EMX1, NR2F1, ZIC5, SATB2,
MRTFA, PAX5, IRX5, ZIC4, FOXQ1, SOX14, SIM1, HAND1, HOXC13, NPPC, TBR1, PROX1, TBX4, SOX11, PCDH8, SOX17, ELAVL2, POU3F1, TBX1, TBXT, BDNF, HOXB13, ALX1, NPTX1, NEFM,
CBLN1, CELF4, FOXA2, EGR2, SP8, ESRRG, PRDM12, RELN, HOXA9, HAND2, GATA4, POU4F3, HOXD1, HOXA13, CBFA2T3, NCOA3, LHFPL3, HOXA10, CELSR1, BHLHE22, LHX8, ADRA2C, DLX5, ID4, TRPM2,
NEUROG1, PAX1, GAD1, GDNF, HOXC6, TAL1, CADPS2, LPAR1, FOS, BARHL1, LHX4, SP9, NHLH2, FEZF2, EMX2, NR5A2, WT1, NFIX, NGFR, TWIST2, HOXB6, NEUROD2, EGR3, NFATC1, EFNA2,
GRIK3, FZD10, VGF, HOXA5, NEFL, HOXA7, FZD9, HOXB9, KLRG1, GLI2, PDGFRA, DIO3, FOXF2, SCRT1, HIC1, HOXB2, VSX2, HMX2, SKOR1, MEIS2, CDX2, DLX6, TBX18, HOXC10, SP5,
HOXD12, GAD2, SALL1, RBFOX1, SIX3, SALL3, DMRT3, LHX6, PHOX2A, GFRA1, MYB, DLK1, TMEM132E, HOXC5, FGFR3, TAC1, HOXA11, SIX6, PRDM16, DRGX, CYP26A1, PLPPR3, NXPH4, WNT7B, LEF1,
RUNX1T1, ESPN, CDKN2A, CCND2, HOXB8, RUNX1, EFNA5, RARA, SLIT2, FOXL2, PTF1A, JUN, NPTX2, FEZF1, BHLHE40, HOXD3, IGSF21, NXPH1, NAV2, EGFR, WNT5A, HLX, KLF4, DPYSL2, RUNX3,
ID3, RET, DLX3, CYP1B1, LHX3, ATOH1, TCF21, CHST8, GRID1, CUX2, IGF2, EYA4, DBX1, SFRP1, DLX4, LGALSL, CACNA1E
